# granulocyte

Organism: Homo sapiens
Source: Harmonizome dataset GeneRIF Biological Term Annotations
Set type: biological term
Association: gene-biological term associations from literature-supported statements describing functions of genes
Measurement: association by literature curation

A polymorphonuclear white blood cell with granule-containingcytoplasm. In humans the granulocytes are also classified as polymorphonuclear leucocytes and are subdivided according to the staining properties of the granules into eosinophils, basophils and neutrophils, some invertebrate blood cells are also referred to, not very helpfully, as granulocytes. (BRENDA Tissue and Enzyme Source Ontology, BTO_0000539)

Genes (73):
MAPK3, TNF, CXCR3, LANCL2, CSF3R, TRA, CLEC12A, FLT3LG, IL1RN, TGFB1, FN1, JAGN1, HGF, IGF1, CXCL12, CSF3, CCL3, CEBPB, MCL1, IL15, IL5, ETS1, LTF, ABCB1, CXCL6,
IL17A, G6PD, POU5F1, MYH9, TREM1, MAP2K1, IL1B, NANOG, CXCL8, PRTN3, SLC44A2, TEK, FES, CD28, CEACAM8, ITGB1, AKT1, C3, PRNP, IL6R, CRCP, TNFRSF1B, CXCL10, GRB14, GAB2,
MMP2, VCAM1, MPO, MAPK1, CSF2, BCL2L11, DEFA1, CEACAM3, CEBPE, E2F6, CCL2, STAT3, JAK2, CEBPA, PROK2, PPARG, CCR6, SHBG, OLFM4, IFNG, TRB, CAMK1D, SRGN
